Gene set: MFE-319
Species: Homo sapiens
Database: Enrichr library DepMap WG CRISPR Screens Broad CellLines 2019
Set type: genes whose CRISPR knockout reduces the fitness of a cancer cell line
Resource: https://depmap.org/

Genes (315):
AAAS, ABCG1, ABT1, ACD, ACTG1, ACTL7A, ADAT1, ADNP, AMER2, AP1G2, APC, ARHGAP11B, ARHGDIA, ARID2, ARMC5, ARMC6, ARMH3, ASB6, ASCC3, ASF1B, ATIC, ATP5PB, ATP6V0D1, BACC1, BAK1,
BBLN, BCAS3, BET1, BICDL2, BOLA2, BPIFB3, BRAT1, BRD2, BRD8, BTAF1, C16orf86, C17orf58, C19orf25, C1orf226, C1QTNF5, CA5A, CA7, CAPS, CBLN1, CCDC137, CCDC144A, CCDC144NL, CCP110, CCS, CD2BP2,
CDH5, CDK4, CEACAM6, CEP135, CEP55, CEP68, CERT1, CHCHD3, CHST8, CIT, CLCC1, CNEP1R1, CNOT11, CNP, COIL, COMMD8, COX11, CPAMD8, CPAP, CPT2, CRAMP1, CREBBP, CRIPT, CRK, CS,
CSDE1, CTBP2, CWC25, CYB5R4, CYP4F11, DCAF15, DCAF4, DDN, DERL2, DESI1, DHFR2, DHX38, DIAPH1, DIDO1, DIS3L, DLG5, DNMT1, DOCK6, DOLPP1, DPPA5, DPY30, DROSHA, DTD2, DTHD1, EGFR,
EIF3J, ELMO2, EMC6, ENSA, EP300, ERBB2, FAM219A, FAM86C1P, FAM89B, FBXL8, FDX2, FLII, GATAD2A, GNAQ, GOLGA6B, GOLGA6L10, GOLGA6L6, GOLGA8M, GPHRA, GTF2H2, GTF2I, GTF3C3, H1-4, H2AC14, H2BC12,
HAX1, HBS1L, HES7, HNF1B, HNRNPA1L2, HNRNPD, HOXD13, HS6ST1, IER3IP1, IRX3, ITGAV, JPH4, JTB, KLHDC8A, KMT2A, KRAS, KRT17, KRTAP10-9, KRTAP21-1, LARP1, LENG1, LIN52, LINC02875, LMNB1, LPAR2,
LRWD1, LUC7L2, MACIR, MAD2L1BP, MAP3K11, MARCHF5, MECOM, MED13L, MED24, MED27, MEN1, MEX3A, MGAT1, MIB1, MIMS1, MPV17L, MRPL1, MRPS28, MSRB1, MUS81, MYB, NAGLU, NFATC2IP, NPIPA5, NPIPB6,
NSRP1, NUFIP1, OR1E2, OR2A1, OR2A25, OR4N2, OR7G1, OR8A1, OST4, OTX1, P2RX7, PAGR1, PAX8, PCNT, PDS5A, PEF1, PEX1, PEX11B, PEX2, PEX26, PEX6, PFAS, PGPEP1, PI4KB, PIK3R2,
PNISR, POMP, PRKCSH, PRP4K, PRPF39, PSD4, PSPC1, PTAR1, PTDSS1, PTPRU, PXN, RAB18, RANBP3, RBM33, RBX1, RFC1, RFK, RPIA, RPL22L1, RPS10, RPUSD3, RRAGA, SAMD4B, SCAF11, SCAF4,
SCYL1, SDF2L1, SDHAF1, SELENOW, SERF2, SGPP1, SLBP, SLC39A10, SLC7A1, SLX4, SLX9, SMG8, SNRPB2, SOS1, SPAG4, SPTSSA, SREBF1, SREK1, SSB, SSH2, ST20, STN1, STT3B, STX4, SYNCRIP,
SYT15, SYVN1, TADA1, TADA2B, TAF12, TAF1A, TAF3, TAF4, TAF6L, TBC1D20, TBP, TEFM, TM9SF2, TMED10, TMED9, TMEM127, TMEM167A, TMEM41B, TMEM82, TOMM70, TOX4, TPH2, TRIM37, TRIM49C, TRIP13,
TRIT1, TRMT6, TRNAU1AP, TRNP1, TTF1, TUBA1A, TULP1, TVP23C, UBE2C, UBE2G2, UBIAD1, UCN, UGCG, UGP2, USE1, USH1G, USP24, UTP6, UXS1, VPS37C, WAPL, WDR54, WDR83, WDR83OS, WDTC1,
WRN, XPOT, XRCC1, YAP1, YIPF5, YPEL3, ZC3H13, ZC3HC1, ZFR, ZNF133, ZNF254, ZNF335, ZNF426, ZNF580, ZNHIT1
